Organism: Homo sapiens
Source: Harmonizome dataset Phosphosite Textmining Biological Term Annotations
Set type: biological term
Association: protein-biological term associations by occurrence of biological term in abstracts of publications describing phosphosite on protein
Measurement: association by text-mining

Genes (70):
ABCC8, ACACA, AKT1, AQP2, BAD, BCR, CD3G, CDC25C, CDK1, CDK2, CSF1R, DNM2, DOK1, DOK2, DUSP6, EGFR, EIF4EBP1, EPHB2, EPOR, EZR, FCGR2B, FHIT, GSK3A, GSK3B, GYS1,
H3-3A, HTR1A, IFNAR2, IGF1R, JUN, KCNH2, KRT8, LGALS3, LIPE, LYN, MAP2K1, MAP2K4, MAP2K6, MAPK1, MAPK14, MAPK3, MAPK8, MCM3AP, MITF, MTOR, NBN, NR3C1, PDGFRB, PDPK1, PECAM1,
PLA2G4A, POLDIP3, PRKCZ, PRKD1, PTK2, PTK2B, PTPN6, RAF1, RB1, RELA, RHOA, RPS6, RPS6KB1, SRC, STAT5A, TBXA2R, TEK, TP53, TSC2, WEE2

Gene list: clones
